Set: ETS1 human tf ARCHS4 coexpression
Species: Homo sapiens
Database: Enrichr library ARCHS4 TFs Coexp
Set type: genes whose expression correlates most with the named gene across public RNA-seq samples
Resource: http://amp.pharm.mssm.edu/archs4

Genes (299):
VAV1, SLC7A6, PREX1, CDKN1B, SETD1B, HDAC7, SEMA4D, LAPTM5, CTD-2207O23.3, FNBP1, CD6, CD48, NOP53, KLF13, APBB1IP, BTG1, SF1, TLN1, INPP4A, GMIP, SNRK, TGFBR2, SEPTIN9, CHMP7, FAM53B,
PLCB2, RP11-488L18.4, KDM7A, DOCK2, SEPTIN1, HECA, CARD11, ARHGAP27, FAM107B, PACS1, NLRP1, JAK3, DDX17, ITPKB, FLI1, IL7R, NCKAP1L, ARHGEF18, RNPEPL1, OGT, CCDC88C, CARD8, TAP2, CYTH1, SAMHD1,
LRCH4, TECPR1, IQGAP1, CDC25B, EML3, CD3E, RESF1, ITK, GIMAP8, TRAF3IP3, CCDC69, MYH9, AKAP13, KCNA3, SASH3, IL17RA, GRAPL, CCDC88B, DENND1C, CYTH4, NFATC2, IL4R, LDLRAP1, TLE5, ARHGAP9,
CD28, RCSD1, RASAL3, ITSN2, LENG8, DENND2D, NUP210, TAGAP, GPR174, CTDSP2, SP140, DENND4B, TCF7, MOB3A, GIMAP5, AC013264.1, CRTC3, ABCA7, SYNE3, PTPRJ, TRABD2A, MYO1G, DGKA, IKZF1, FGL2,
RNF44, HLA-A, TMC6, HLA-E, CLEC2D, RASA3, GIMAP6, AOAH, INPP5D, CYTIP, BCL9L, LY75, RNF213, DOCK11, CDC42SE1, SLFN5, FGR, BCL11B, CORO1A, FMNL1, SORL1, TMEM63A, FGD3, RP11-1094M14.8, ISY1-RAB43,
SRRM2, HLA-B, SMCR8, P2RY8, MYO9B, THEMIS2, RIPOR2, JAK1, NLRC3, ZZEF1, DIAPH1, BTN3A1, SIPA1, HCLS1, MLLT6, CASP8, E2F3P1, PRF1, WAS, STARD5, PIK3CD, BTLA, SH3BP1, LFNG, TEP1,
CD5, PBX2, PPP1R9B, CD37, PLEKHA2, ZAP70, RP11-564A8.8, ARHGEF3, RBL2, IFI16, SMAP2, ADCY7, GNAI2, RAB43, RUNX3, GIMAP1, PRKD2, ANKRD44, ZNF831, SMCHD1, TGOLN2, ATP2A3, EVI2B, CHD3, IL2RB,
ARHGAP25, FCMR, JADE2, SUN2, RASSF2, TYK2, KLF2, MAP3K3, SSH2, ATM, ITGA4, CD4, EMB, KDM2A, TXNIP, AHNAK, PRKCH, TRAPPC10, DNAH1, PGGHG, TC2N, RAPGEF1, NBEAL2, ITGB2, ATP11B,
CD53, FYN, PPP6R1, TGFB1, STK38, BCL2, CD247, GIMAP4, LCP1, WIPF1, PPM1M, GRK2, MAP3K1, STK10, PIK3R5, KIAA0040, MSN, PTPRC, BTN3A3, PARVG, ZNF276, STAT5B, LCP2, ARHGAP45, PPP1R18,
XPO6, SNX20, TMC8, DOCK10, CARMIL2, GRK6, STAT6, RASSF5, RASSF3, CTB-133G6.1, RAC2, GIMAP1-GIMAP5, TRAV23DV6, NLRC5, IL16, LBH, PSTPIP1, EEIG1, JAML, LEF1, PSD4, FAM78A, LNPEP, KAT6A, ARHGAP30,
CYLD, SPOCK2, TBC1D10C, PIK3IP1, RNF166, ADGRE5, GPRIN3, IL10RA, LSP1, TNFRSF14, ANXA6, ITGAL, CSK, RASGRP2, EHBP1L1, CTSS, ARHGAP4, GVINP1, FYB1, EVL, PTK2B, C11orf21, SPATA13, MARF1, ARHGEF1,
SLC12A6, LIMD2, IKZF3, GBP2, PTPN6, RASGRP1, MPEG1, DEF6, CD7, MBNL1, MCL1, HIVEP2, PBXIP1, ATP8B2, STK4, TRANK1, ARAP1, DOCK8, GPSM3, ACAP1, PARP8, ERAP1, RP11-686D22.10, TAP1
